GO term: pre-mRNA 5'-splice site binding
Species: Homo sapiens
Database: Gene Ontology annotations
Description: Binding to a pre-mRNA 5' splice site sequence.
Identifier: GO:0030627
Synonyms: pre-mRNA 5' splice site binding
Parent terms: is a pre-mRNA binding
Aspect: molecular function
Evidence codes: IBA biological aspect of ancestor; IEA electronic annotation

Genes annotated directly (1):
- PRPF39 (pre-mRNA processing factor 39): contributes to, IBA

Genes annotated directly: enables, IEA (18):
Homo sapiens (human) HSALNT0209346, Homo sapiens (human) ncRNA, Homo sapiens (human) novel transcript, Homo sapiens (human) novel transcript, antisense to SNX6, Homo sapiens (human) RNA, U11 small nuclear, LINC00869, LINC01138, LINC01780, LINC03126, LOC105370449, LOC105375683, LOC124904613, PVT1, RNVU1-30, SNRPC, TAF12-DT, TTTY14, WEE2-AS1

Complexes and other annotated entities (135):
- ATOH7 (atonal bHLH transcription factor 7): enables, IEA
- HSALNT0003952: enables, IEA
- HSALNT0003956: enables, IEA
- HSALNT0008437: enables, IEA
- HSALNT0013582: enables, IEA
- HSALNT0013583: enables, IEA
- HSALNT0013584: enables, IEA
- HSALNT0013586: enables, IEA
- HSALNT0013587: enables, IEA
- HSALNT0013590: enables, IEA
- HSALNT0013591: enables, IEA
- HSALNT0021941: enables, IEA
- HSALNT0022287: enables, IEA
- HSALNT0035064: enables, IEA
- HSALNT0035065: enables, IEA
- HSALNT0052301: enables, IEA
- HSALNT0055046: enables, IEA
- HSALNT0064074: enables, IEA
- HSALNT0064076: enables, IEA
- HSALNT0064079: enables, IEA
- HSALNT0073180: enables, IEA
- HSALNT0074768: enables, IEA
- HSALNT0074769: enables, IEA
- HSALNT0074770: enables, IEA
- HSALNT0076384: enables, IEA
- HSALNT0079052: enables, IEA
- HSALNT0084167: enables, IEA
- HSALNT0089912: enables, IEA
- HSALNT0098993: enables, IEA
- HSALNT0101345: enables, IEA
- HSALNT0107296: enables, IEA
- HSALNT0112582: enables, IEA
- HSALNT0114737: enables, IEA
- HSALNT0122897: enables, IEA
- HSALNT0122898: enables, IEA
- HSALNT0122899: enables, IEA
- HSALNT0122900: enables, IEA
- HSALNT0122901: enables, IEA
- HSALNT0122902: enables, IEA
- HSALNT0122903: enables, IEA
- HSALNT0122904: enables, IEA
- HSALNT0128071: enables, IEA
- HSALNT0129942: enables, IEA
- HSALNT0129943: enables, IEA
- HSALNT0130220: enables, IEA
- HSALNT0141096: enables, IEA
- HSALNT0141097: enables, IEA
- HSALNT0165482: enables, IEA
- HSALNT0165484: enables, IEA
- HSALNT0165487: enables, IEA
- HSALNT0190414: enables, IEA
- HSALNT0190576: enables, IEA
- HSALNT0207380: enables, IEA
- HSALNT0210627: enables, IEA
- HSALNT0215738: enables, IEA
- HSALNT0215739: enables, IEA
- HSALNT0215740: enables, IEA
- HSALNT0219651: enables, IEA
- HSALNT0243196: enables, IEA
- HSALNT0243199: enables, IEA
- HSALNT0243200: enables, IEA
- HSALNT0248657: enables, IEA
- HSALNT0251292: enables, IEA
- HSALNT0283605: enables, IEA
- HSALNT0286514: enables, IEA
- HSALNT0291058: enables, IEA
- HSALNT0291059: enables, IEA
- HSALNT0291068: enables, IEA
- HSALNT0291069: enables, IEA
- HSALNT0291070: enables, IEA
- HSALNT0295230: enables, IEA
- HSALNT0295231: enables, IEA
- HSALNT0295553: enables, IEA
- HSALNT0310814: enables, IEA
- HSALNT0310815: enables, IEA
- HSALNT0314334: enables, IEA
- HSALNT0314335: enables, IEA
- HSALNT0314336: enables, IEA
- HSALNT0314337: enables, IEA
- HSALNT0320799: enables, IEA
- HSALNT0320800: enables, IEA
- HSALNT0321486: enables, IEA
- HSALNT0321487: enables, IEA
- HSALNT0334053: enables, IEA
- HSALNT0334055: enables, IEA
- HSALNT0340790: enables, IEA
- HSALNT0340791: enables, IEA
- HSALNT0340793: enables, IEA
- HSALNT0340794: enables, IEA
- HSALNT0340797: enables, IEA
- HSALNT0340799: enables, IEA
- HSALNT0340800: enables, IEA
- HSALNT0343809: enables, IEA
- HSALNT0358904: enables, IEA
- HSALNT0368719: enables, IEA
- HSALNT0368720: enables, IEA
- HSALNT0368721: enables, IEA
- HSALNT0368722: enables, IEA
- HSALNT0368723: enables, IEA
- HSALNT0389305: enables, IEA
- HSALNT0389306: enables, IEA
- HSALNT0390214: enables, IEA
- HSALNT0409408: enables, IEA
- HSALNT0409409: enables, IEA
- HSALNT0409441: enables, IEA
- HSALNT0409442: enables, IEA
- LHRI_LNC245.1: enables, IEA
- long non-coding RNA NONHSAT214069.1: enables, IEA
- non-coding RNA: enables, IEA
- non-protein coding lnc-ABCG2-3:2: enables, IEA
- non-protein coding lnc-ABCG2-3:3: enables, IEA
- non-protein coding lnc-ABCG2-3:4: enables, IEA
- non-protein coding lnc-ABCG2-3:5: enables, IEA
- non-protein coding lnc-FRG2-13:3: enables, IEA
- non-protein coding lnc-MARC1-3:1: enables, IEA
- non-protein coding lnc-MARC1-3:2: enables, IEA
- non-protein coding lnc-NINJ2-3:1: enables, IEA
- non-protein coding lnc-RPRML-1:4: enables, IEA
- non-protein coding lnc-SEC61G-7:5: enables, IEA
- non-protein coding lnc-SEC61G-7:9: enables, IEA
- non-protein coding lnc-TMEM170B-2:7: enables, IEA
- non-protein coding lnc-TMEM170B-2:8: enables, IEA
- non-protein coding lnc-ZSCAN10-1:4: enables, IEA
- novel transcript: enables, IEA
- novel transcript, antisense to EML1: enables, IEA
- novel transcript, antisense to SLC2A2: enables, IEA
- novel transcript, sense overlapping PPIAL4D: enables, IEA
- partial RNU11 small nuclear RNA: enables, IEA
- PREDICTED lncRNA (TCONS_00243965): enables, IEA
- PREDICTED lncRNA (TCONS_00247420): enables, IEA
- snRNA-U1-related: enables, IEA
- WEE2 antisense RNA 1: enables, IEA
- WEE2 antisense RNA 1 (ENSG00000261994.5): enables, IEA
- WEE2 antisense RNA 1 (WEE2-AS1): enables, IEA
- X active specific transcript: enables, IEA
